promastigote
Homo sapiens, Harmonizome dataset GeneRIF Biological Term Annotations

Any of the bodies representing the morphological leptomonad stage in the life cycle of certain trypanosomatid protozoa resembling the typical adult form of members of the genus Leptomonas, in which the elongate or pear-shaped cell has a central nucleus and at the anterior end a kinetoplast and a basal body from which arises a single long, slender flagellum. (BRENDA Tissue and Enzyme Source Ontology, BTO_0001124)

Set type: biological term
Association: gene-biological term associations from literature-supported statements describing functions of genes
Measurement: association by literature curation

Genes (2):
- C3AR1 (complement C3a receptor 1)
- CD209 (CD209 molecule)
